# P02742 Tetrahydrofolate biosynthesis

Organism: Homo sapiens
Source: miEAA, miRWalk Pathways mature

microRNAs (17):
- hsa-let-7b-5p
- hsa-miR-1-3p
- hsa-miR-124-3p
- hsa-miR-149-5p
- hsa-miR-18a-3p
- hsa-miR-18a-5p
- hsa-miR-192-5p
- hsa-miR-193b-3p
- hsa-miR-194-5p
- hsa-miR-215-5p
- hsa-miR-222-3p
- hsa-miR-26b-5p
- hsa-miR-335-5p
- hsa-miR-34a-5p
- hsa-miR-484
- hsa-miR-615-3p
- hsa-miR-99a-5p
